Organism: Homo sapiens
Source: DSigDB
Evidence: PubChem bioassay activity

Targets (2):
- AR (androgen receptor): Potency 21.1317 uM
- NR3C1 (nuclear receptor subfamily 3 group C member 1): Ratio Potency (uM) 16.9301 uM

Compound: Dutasteride
